# regulation of behavioral fear response

Organism: Sus scrofa
Source: Gene Ontology annotations
Aspect: biological process
Evidence codes: IEA electronic annotation

Any process that modulates the frequency, rate or extent of behavioral fear response.

Genes annotated directly (1):
- APOE (apolipoprotein E): involved in, IEA

Further genes annotated to more specific terms (2):
- MEF2C (myocyte enhancer factor 2C)
- GRP (gastrin releasing peptide)

Identifier: GO:2000822
Synonyms: regulation of behavioural fear response
Parent terms: is a regulation of defense response; is a regulation of behavior; is a regulation of fear response
Regulates: regulates behavioral fear response
Child terms with annotated genes: positive regulation of behavioral fear response (2)
